response to carbon monoxide
Candida tropicalis MYA-3404, Gene Ontology annotations

Any process that results in a change in state or activity of a cell or an organism (in terms of movement, secretion, enzyme production, gene expression, etc.) as a result of a carbon monoxide (CO) stimulus.

Identifier: GO:0034465
Parent terms: is a response to oxygen-containing compound
Aspect: biological process
Evidence codes: IEA electronic annotation

Genes annotated directly (1):
- HMX1 (Hmx1p): acts upstream of or within, IEA
